Set: Yaba-like disease virus 78R protein (gene: 78R)
Species: Homo sapiens
Database: Enrichr library Virus-Host PPI P-HIPSTer 2020
Set type: human proteins that interact, or are predicted to interact, with a virus or viral protein
Resource: http://phipster.org/

Genes (13):
STAT1, YWHAZ, YWHAQ, BRCA1, YWHAH, SRC, SFN, YWHAG, ATM, GRB2, STAT3, YWHAB, YWHAE
